zone E Johnston organ neuron
Drosophila melanogaster, Alliance of Genome Resources curated wild-type expression

Johnston's organ neuron that innervates zone E of the antennal mechanosensory and motor center (AMMC). The cell bodies of these neurons are co-mingled with those of zone C Johnston organ neurons, forming a broad ring mainly in the medial and outer layers of the Johnston's organ. Some of these neurons show a tonic response to static deflections of the arista (Kamikouchi et al., 2009) and are involved in sensing air-flow (Yorozu et al., 2009) and gravitational forces (Kamikouchi et al., 2009). They tend to have greater responses when the arista is displaced posteriorly, corresponding to air flow applied to the front of the head (Yorozu et al., 2009). Some of these neurons elicit antennal grooming (Hampel et al., 2015; Hampel et al., 2020).

Identifier: FBbt:00100021
Synonyms: JO-E; JO-E neuron; Johnston organ neuron activated by tonic posterior arista deflection; Johnston's organ neuron activated by tonic posterior arista deflection; zone E JON
Parent terms: is a Johnston organ neuron

Genes expressed here (2):
- nan (nanchung): (adult stage, in situ reporter) PMID:19279630
- Ugt36D1 (UDP-glycosyltransferase family 36 member D1): (adult stage, in situ reporter); (adult stage, in situ reporter) PMID:16998934
